Gene set: hsa-miR-3180
Species: Homo sapiens
Database: Harmonizome dataset TargetScan Predicted Nonconserved microRNA Targets
Link: http://www.targetscan.org/cgi-bin/targetscan/vert_70/targetscan.cgi?mirg=hsa-miR-3180
Set type: microRNA
Association: target gene-microRNA associations predicted using nonconserved miRNA seed sequences
Measurement: association by computational motif search

Genes (237):
RCN3, HS3ST3A1, FGD5, ZNF740, PIGZ, ANOS1, ADCY7, ANKRD65, SCYL1, CLEC4E, OST4, SPECC1L, TNFAIP1, TRIM48, HCST, LGI3, C10orf90, SSH3, BZW2, MAL, NPTX2, IFIT5, ZBTB32, SLC27A4, FMNL3,
INA, DEFB118, GOLGA6L1, MEIS1, GOLGA6L6, ANKS1B, BCAM, LRRC15, CCDC102A, HEYL, LMTK1, ST6GALNAC4, SLC25A1, ATP5F1D, PDLIM2, ST3GAL3, OGG1, CPSF7, ZDHHC1, SLC34A3, FAIM2, NRG2, KMT5A, IL18BP, SPATA2L,
XPO6, PLXNA3, C1RL, FZD2, KRT17, LATS1, CABP1, ABCA3, QSOX2, ZNF787, INO80D, KLK9, SOD3, ZSCAN18, C19orf44, ATP1A3, SPPL2B, SRF, ARHGAP1, MRGBP, PAK4, GAS1, PITX3, MAPKBP1, ESPN,
DACT2, S1PR2, PHB2, CCDC57, PRRT1, YIF1B, NUDT4, ACSF3, SOX10, GATAD2A, SFRP5, HIP1R, POLR2E, TRIM31, PPFIA3, HR, ALOX15B, IL16, TCF4, PPM1F, FIZ1, AP1B1, TSPAN9, LFNG, CDC123,
ARHGDIA, H2AX, TUBA8, CDH23, NSD2, MAPK15, OTUB1, CARD11, RDM1, SOBP, CDC42EP1, SPG7, VSTM2L, CABP7, NGFR, HSPB7, REEP2, ELAVL3, ZCCHC3, BICDL2, TEKTL1, CHRNA4, ARFRP1, FAM43A, MARK2,
STRN4, MYOD1, KLHL17, IGFBP6, MAD2L2, DLGAP3, CIB2, CLEC2L, REM2, SOST, PPP5C, ACE, ZNF653, BBC3, FAM117A, APOE, SIX6, HNF4A, DNAJC5, SMPD3, LRRC4B, MAP4K2, EEF1A2, ZFP3, ANTXR1,
FOXP3, NRGN, RAB3A, ZNF362, XRRA1, ERVFRD-1, AKT1S1, AP2A2, C19orf47, C1QL4, TLR6, PIP5K1C, TBC1D13, MNX1, RIPK1, PRR12, STX1A, DUSP8, GRIK5, EXOC7, MMRN1, H2BC21, ZNF865, REXO1, UBN1,
EFNA2, CNN2, TMEM121, ADAMTS10, CYCS, PCGF3, MED24, OTX1, FLNB, TMEM63C, SLC35E1, SPATA33, PIK3C2B, ZNF275, HOXC11, FOXRED2, SLITRK1, EFNA5, CEP170B, HDAC10, DPF1, PTPRS, DDR1, MSX2, ISLR2,
FBXL16, SYT7, DDIT4, CCND1, FKBP9, KCNQ4, NFIA, BAHCC1, CACNG8, HOXB9, TKT, COL5A1, LIN28A, SORCS2, PWWP2A, HELZ2, N4BP3, MAPRE3, MAF, ZMIZ2, VPS37B, CCDC33, RNF5, JUND, HOXD13,
MAN1C1, FNDC10, SLC41A1, IVD, EXTL1, HDAC11, IL17REL, C10orf105, U2AF1L4, PLEC, NUP50, CASZ1
